ALPI
Homo sapiens, Harmonizome dataset NURSA Protein-Protein Interactions

alkaline phosphatase, intestinal. There are at least four distinct but related alkaline phosphatases: intestinal, placental, placental-like, and liver/bone/kidney (tissue non-specific). The intestinal alkaline phosphatase gene encodes a digestive brush-border enzyme. This enzyme is a component of the gut mucosal defense system and is thought to function in the detoxification of lipopolysaccharide, and in the prevention of bacterial translocation in the gut. [provided by RefSeq, Dec 2014] (NCBI Entrez Gene Database, 248)

Link: http://www.ncbi.nlm.nih.gov/gene/248
Set type: interacting protein
Association: protein-protein associations by co-occurrence of proteins in complexes recovered using IP-MS
Measurement: protein complex by immuno-precipitation followed by mass spectrometry

Genes (1):
- LMO7 (LIM domain 7)
